# ARNT (aryl hydrocarbon receptor nuclear translocator)

Organism: Homo sapiens
Source: ChEA3 tissue library, brain
Content: genes co-expressed with the factor in samples of this tissue

Co-expressed genes (300):
GNA13 OGT STT3A SLC39A10 THUMPD1 RP11-153M7.3 EIF4E RPL7 RP11-572P18.1 COL4A6 CSNK1A1 DDX5 ARID2 ZNF638 STRN3 PCMTD1 POGZ SF3B1 TRA2A ANKRD10 GALR1 GLG1 RDH16 BNIP3L ZNF835
SEC22B SLC25A36 TSTD1 FAM234B HTN1 AKR1B15 ACP6 LDHA DDX3X STAT2 OGA DCUN1D1 TPH2 GADL1 RAB8B SUMF2 CTNND1 HPSE PTPN7 WSB1 INTS6 PUS7L EPM2AIP1 PTBP2 PAN3
P4HA1 LDHAL6CP KCNE4 DGKA AASS C8orf34 YWHAZ RP11-568K15.1 C4BPB ARHGAP15 FNIP1 SLC30A2 CERKL HBP1 QRICH1 SEMA6A TIA1 TOB1 SAR1A AL023806.1 MED21 ZFHX4 MORF4L2 SCART1 UGGT2
ALPK1 XPO1 RP11-206L10.2 PARP15 MRPL42 LDHAP4 THRAP3 LINC02898 TNFRSF9 PTPRG ZMYM2 PCMTD2 C1orf56 BAG4 CFAP69 PDCD4 SBNO1 SKIC3 ATF2 PHC3 DLG5 TRAPPC3L SLC35F5 SET IGDCC4
SLC38A2 CNOT9 RP11-673C5.1 TSPYL1 SOX9 KPNA4 ERVW-1 AP002962.1 OTX2 RGPD5 EEF1A1P5 CD164 ZNF521 ADAM10 PPIP5K2 CCDC125 DMTF1 CTNNB1 AC024560.3 PUM2 ALG10B RAD51B TMEM41B TCAF2 HSD17B2
PPP6R3 ZNF532 CSPG4P12 RIMKLB PPP1R12A TMEM209 CAPS2 TP53BP1 CTD-2554C21.2 NXNL2 RAB2B KIR3DX1 CAPZA1 EEF1A1P6 DPYSL2 RP1-76C18.1 ZC3H11D UBA6 EDEM3 TIGD1 LAPTM4A SP3 ATOSA LDHB RP11-453N18.1
RP11-74M13.4 MED13L TSC1 HTRA4 RP11-455G16.1 TLK1 CTTN RBM5 KIF20B TBC1D8 CASP2 DDX3Y PDK1 EIF4G2 MAP3K2 ZNF286A ARID1B UBR2 DDX17 PGM3 CYSLTR1 LCLAT1 MYOM3 CLN5 ORC4
FOXJ3 MMS22L SERPINA10 SHISA9 SMIM14 ZNF417 MIER1 RP11-307A17.2 IGHV3OR16-12 MDM4 JMJD1C PGAP1 TNKS2 HTN3 BCLAF1 NYNRIN NAA25 NUP43 AC006987.6 TSC22D2 ACSM2A SPATA6L S100PBP PPP2R5C POTEC
EIF3E KRT18P33 DNAJC10 NPAP1 POGLUT1 RARS1 ZNF292 HMGCS1 MCFD2 DELEC1 CDC42BPA ILK SYNE3 SLFN12L ZNF518B POLR2B IBTK IYD CTCFL ZNF22 KLF8 EIF2S1 PHF11 LRP12 AEBP2
CLK1 UVSSA RPS3A ZNF785 ZNF233 KMT2E KPNA6 ALDH3A2 OLA1P3 COPS2 EFHC1 CCDC14 C9orf72 KYNU TMEM182 PSMA2 ZNF410 TECRL ZSCAN30 BMS1P2 WNK3 XX-CR54.1 MCTP2 EHBP1 BZW1
PPP1CB CALM2 SSBP2 FBXO48 RP11-749H20.3 CS N4BP2L2 MEST FMO5 ZNF471 DNM1P51 CALU KCTD3 PAFAH1B2 SKIDA1 ZC3H11A ANP32E SRGAP2C XAF1 IGF1R GSDMB CNKSR3 ST3GAL1 GAPDH MAP4K5
DRC3 MED12L OCLN NPIPA7 REST CD46 FAM157A LRRC49 CHD9 AC008072.1 ABCA9 ASB4 UBE2W CHP1 DHX8 TBC1D23 NR2C2 RGPD6 PABPC1P11 SLC22A25 TMBIM6 CLNS1A PATE4 GPR137C RAD52
